# GO0017016 ras gtpase binding

Organism: Mus musculus
Source: miEAA, miRWalk GO mature

microRNAs (10):
mmu-miR-124-3p, mmu-miR-149-5p, mmu-miR-425-5p, mmu-miR-190a-5p, mmu-miR-758-3p, mmu-miR-15a-5p, mmu-miR-26a-5p, mmu-miR-181a-5p, mmu-miR-324-3p, mmu-miR-9-5p
